# pttg1

Organism: Homo sapiens
Source: Harmonizome dataset GeneRIF Biological Term Annotations
Set type: biological term
Association: gene-biological term associations from literature-supported statements describing functions of genes
Measurement: association by literature curation

pituitary tumor-transforming 1. The encoded protein is a homolog of yeast securin proteins, which prevent separins from promoting sister chromatid separation. It is an anaphase-promoting complex (APC) substrate that associates with a separin until activation of the APC. The gene product has transforming activity in vitro and tumorigenic activity in vivo, and the gene is highly expressed in various tumors. The gene product contains 2 PXXP motifs, which are required for its transforming and tumorigenic activities, as well as for its stimulation of basic fibroblast growth factor expression. It also contains a destruction box (D box) that is required for its degradation by the APC. The acidic C-terminal region of the encoded protein can act as a transactivation domain. The gene product is mainly a cytosolic protein, although it partially localizes in the nucleus. Three transcript variants encoding the same protein have been found for this gene. [provided by RefSeq, Sep 2013] (NCBI Entrez Gene Database, 9232)

Genes (21):
FGF2, E2F1, CCN3, MIR186, KLF6, TAGLN2, KLF10, TP53, STAT5B, SMAD3, PTEN, ESPL1, TNF, TACC1, EPCAM, DLK1, JAK2, MIR122, PTTG1, MIR655, PTTG1IP
